Organism: Homo sapiens
Source: Enrichr library Elsevier Pathway Collection
Set type: genes taking part in a curated pathway
Resource: http://www.transgene.ru/disease-pathways/

Genes (65):
- ABO (ABO, alpha 1-3-N-acetylgalactosaminyltransferase and alpha 1-3-galactosyltransferase)
- ACTA2 (actin alpha 2, smooth muscle)
- ATG16L1 (autophagy related 16 like 1)
- BAX (BCL2 associated X, apoptosis regulator)
- CAMP (cathelicidin antimicrobial peptide)
- CASP1 (caspase 1)
- CAV1 (caveolin 1)
- CCL20 (C-C motif chemokine ligand 20)
- CCR6 (C-C motif chemokine receptor 6)
- CD14 (CD14 molecule)
- CD4 (CD4 molecule)
- CD40 (CD40 molecule)
- CXCL13 (C-X-C motif chemokine ligand 13)
- CXCL8 (C-X-C motif chemokine ligand 8)
- CYP2C19 (cytochrome P450 family 2 subfamily C member 19)
- DNMT1 (DNA methyltransferase 1)
- F2R (coagulation factor II thrombin receptor)
- F2RL1 (F2R like trypsin receptor 1)
- GHRL (ghrelin and obestatin prepropeptide)
- GKN2 (gastrokine 2)
- HLA-DQA1 (major histocompatibility complex, class II, DQ alpha 1)
- HLA-DQB1 (major histocompatibility complex, class II, DQ beta 1)
- HLA-DRB1 (major histocompatibility complex, class II, DR beta 1)
- HTRA1 (HtrA serine peptidase 1)
- IFNG (interferon gamma)
- IKBKB (inhibitor of nuclear factor kappa B kinase subunit beta)
- IL13 (interleukin 13)
- IL17A (interleukin 17A)
- IL17RA (interleukin 17 receptor A)
- IL18 (interleukin 18)
- IL1B (interleukin 1 beta)
- IL1RN (interleukin 1 receptor antagonist)
- IL21 (interleukin 21)
- IL4 (interleukin 4)
- IRAK3 (interleukin 1 receptor associated kinase 3)
- KDM1A (lysine demethylase 1A)
- LEP (leptin)
- LTF (lactotransferrin)
- MBL2 (mannose binding lectin 2)
- MIR146A (microRNA 146a)
- MIR155 (microRNA 155)
- MMP3 (matrix metallopeptidase 3)
- MS4A1 (membrane spanning 4-domains A1)
- NFKBIA (NFKB inhibitor alpha)
- NOD1 (nucleotide binding oligomerization domain containing 1)
- NOS2 (nitric oxide synthase 2)
- OGG1 (8-oxoguanine DNA glycosylase)
- OLFM4 (olfactomedin 4)
- PAK1 (p21 (RAC1) activated kinase 1)
- PCNA (proliferating cell nuclear antigen)
- PPARG (peroxisome proliferator activated receptor gamma)
- PTGS2 (prostaglandin-endoperoxide synthase 2)
- PTPN11 (protein tyrosine phosphatase non-receptor type 11)
- SCT (secretin)
- SHH (sonic hedgehog signaling molecule)
- SOD2 (superoxide dismutase 2)
- SST (somatostatin)
- TBX21 (T-box transcription factor 21)
- TERC (telomerase RNA component)
- TLR2 (toll like receptor 2)
- TLR4 (toll like receptor 4)
- TLR9 (toll like receptor 9)
- TNF (tumor necrosis factor)
- TP53BP2 (tumor protein p53 binding protein 2)
- VAMP7 (vesicle associated membrane protein 7)

Gene list: Proteins Involved in Helicobacter Infections
